# NTRK2 (neurotrophic receptor tyrosine kinase 2)

Organism: Homo sapiens
Source: KEA3, Cheng.PPI library
Content: binding partners compiled by Cheng and colleagues

Interacting proteins (26):
- SH2B1 (SH2B adaptor protein 1)
- SH2B2 (SH2B adaptor protein 2)
- NCK2 (NCK adaptor protein 2)
- NGFR (nerve growth factor receptor)
- PLCG1 (phospholipase C gamma 1)
- PTPN1 (protein tyrosine phosphatase non-receptor type 1)
- SQSTM1 (sequestosome 1)
- KIDINS220 (kinase D interacting substrate 220)
- NCK1 (NCK adaptor protein 1)
- SHC2 (SHC adaptor protein 2)
- FYN (FYN proto-oncogene, Src family tyrosine kinase)
- POLR2G (RNA polymerase II subunit G)
- RASGRF1 (Ras protein specific guanine nucleotide releasing factor 1)
- BDNF (brain derived neurotrophic factor)
- AP1B1 (adaptor related protein complex 1 subunit beta 1)
- DOK5 (docking protein 5)
- UBA52 (ubiquitin A-52 residue ribosomal protein fusion product 1)
- TRAF6 (TNF receptor associated factor 6)
- SHC3 (SHC adaptor protein 3)
- DYNLL1 (dynein light chain LC8-type 1)
- GIPC1 (GIPC PDZ domain containing family member 1)
- NTF3 (neurotrophin 3)
- PTPN11 (protein tyrosine phosphatase non-receptor type 11)
- SHC1 (SHC adaptor protein 1)
- NMNAT1 (nicotinamide nucleotide adenylyltransferase 1)
- FRS3 (fibroblast growth factor receptor substrate 3)
